Ocular Paraneoplastic Syndromes
Homo sapiens, Rat Genome Database disease ontology annotations

Ocular manifestations secondary to various NEOPLASMS in which antibodies to antigens of the primary tumor cross-react with ocular antigens. This autoimmune response often leads to visual loss and other ocular dysfunctions.

Identifier: DOID:9004626
Synonyms: Bilateral Diffuse Uveal Melanocytic Proliferation, Paraneoplastic; Cancer-Associated Retinopathies; Cancer Associated Retinopathy; Melanoma-Associated Retinopathies; Melanoma Associated Retinopathy; Ocular Paraneoplastic Disease
Parent terms: is a Eye Neoplasms; is a Paraneoplastic Syndromes
Evidence codes: ISO sequence orthology

Genes annotated directly (1):
- HSPA8 (heat shock protein family A (Hsp70) member 8): ISO PMID:10586938
